Diamond-Blackfan anemia
Homo sapiens, Alliance of Genome Resources disease annotations

A pure red-cell aplasia that is characterized by anemia (low red blood cell counts) with decreased erythroid progenitors in the bone marrow and has material basis insufficient levels of red blood cells due to bone marrow dysfunction.

Identifier: DOID:1339
Synonyms: Aase syndrome; BDS; Blackfan Diamond disease; Blackfan Diamond syndrome; chronic congenital agenerative anemia; chronic congenital aregenerative anemia
Parent terms: is a pure red-cell aplasia
Child terms with annotated genes: Diamond-Blackfan anemia 7 (1); Diamond-Blackfan anemia 6 (1); Diamond-Blackfan anemia 17 (1); Diamond-Blackfan anemia 8 (1); Diamond-Blackfan anemia 12 (1); Diamond-Blackfan anemia 5 (1); Diamond-Blackfan anemia 9 (1); Diamond-Blackfan anemia 19 (1); Diamond-Blackfan anemia 3 (1); Diamond-Blackfan anemia 10 (1); Diamond-Blackfan anemia 13 (1); Diamond-Blackfan anemia 4 (1); Diamond-Blackfan anemia 20 (1); Diamond-Blackfan anemia 11 (1); Diamond-Blackfan anemia 16 (1); Diamond-Blackfan anemia 15 with mandibulofacial dysostosis (1); Diamond-Blackfan anemia 1 (1); Diamond-Blackfan anemia 18 (1); Diamond-Blackfan anemia 14 with mandibulofacial dysostosis (1)
Evidence codes: IAGP association of genotype and phenotype; IDA direct assay; IEA electronic annotation; IEP expression pattern

Associated genes (18):
- EPO (erythropoietin): implicated via orthology, IEA based on epoa (Dre) | implicated, IAGP
- FLVCR1 (FLVCR choline and heme transporter 1): implicated via orthology, IEA based on Flvcr1 (Mmu)
- GH1 (growth hormone 1): implicated, IDA PMID:25492299
- HEATR3 (HEAT repeat containing 3): implicated, IAGP | implicated via orthology, IEA based on SYO1 (Sce)
- KLF1 (KLF transcription factor 1): marker, IEP PMID:22965552
- RPL11 (ribosomal protein L11): implicated via orthology, IEA based on rpl11 (Dre)
- RPL18 (ribosomal protein L18): implicated via orthology, IEA based on rpl18 (Dre)
- RPL35A (ribosomal protein L35a): implicated via orthology, IEA based on RPL33A (Sce)
- RPL5 (ribosomal protein L5): implicated via orthology, IEA based on rpl5a (Dre)
- RPL8 (ribosomal protein L8): implicated via orthology, IEA based on RPL2A (Sce), RPL2B (Sce)
- RPS17 (ribosomal protein S17): implicated via orthology, IEA based on zgc:114188 (Dre)
- RPS19 (ribosomal protein S19): implicated via orthology, IEA based on rps19 (Dre) | implicated, IAGP PMID:15523650; IAGP PMID:9988267
- RPS20 (ribosomal protein S20): implicated via orthology, IEA based on RPS20 (Sce)
- RPS24 (ribosomal protein S24): implicated via orthology, IEA based on rps24 (Dre)
- RPS26 (ribosomal protein S26): implicated via orthology, IEA based on RpS26 (Dme)
- RPS26P11 (ribosomal protein S26 pseudogene 11): implicated via orthology, IEA based on RpS26 (Dme)
- RPSA (ribosomal protein SA): implicated via orthology, IEA based on Rpsa (Mmu)
- RPSA2 (ribosomal protein SA 2): implicated via orthology, IEA based on Rpsa (Mmu)

Further genes annotated to more specific terms (11):
RPS27 TSR2 RPL26 RPL15 RPL27 RPS28 RPS10 RPS15A RPL35 RPS7 RPS29
